Phenotype: abnormal development of retinal layer
Species: Xenopus laevis
Database: Xenbase phenotype annotations
Description: An abnormal development of the retinal layer.
Identifier: XPO:0132743

Genes whose perturbation gives this phenotype (4):
- epha4.S (EPH receptor A4 S homeolog): morpholino injection PMID:27993984
- epha4.L (EPH receptor A4 L homeolog): morpholino injection PMID:27993984
- sipa1l3.L (signal induced proliferation associated 1 like 3 L homeolog): morpholino injection PMID:27993984
- sipa1l3.S (signal induced proliferation associated 1 like 3 S homeolog): morpholino injection PMID:27993984
